Gene set: CEBPB
Species: Homo sapiens
Database: Enrichr library Enrichr Submissions TF-Gene Coocurrence
Set type: genes that most often occur with a transcription factor in gene lists submitted by users
Resource: http://amp.pharm.mssm.edu/Enrichr

Genes (299):
PRDX1 HIF1A PPP1R15A RND3 IGFBP3 HSPA8 LDHA FN1 ISG20 CYBA KLF6 ETS2 CCND2 ANXA1 BIRC3 IGFBP7 SAT1 ADM ENO1 THBS1 CEBPD PHGDH ALOX5AP CDKN1A GADD45A
GAPDH DNPEP EMP3 COTL1 GLUL LCP1 CCN1 NFKBIZ PIM3 IL6 LGALS3 SERPINE1 CTSD S100A9 CAV1 IER2 TAGLN2 CD9 ISG15 G0S2 B2M TGM2 TUBB PSAP TUBA1A
IRS2 UPP1 HSPA5 PRNP ID3 TNFAIP2 TNFRSF1B CLIC4 CCND1 FABP5 IFI30 DUSP5 SDC4 ICAM1 MIF GPX1 TGFBI S100A11 GDF15 CTDSP2 NPC2 LCN2 ID1 UBC S100A8
CXCL10 PLAUR TIMP1 IFIT3 TRIB3 STAT3 IRF1 SLC2A1 TMSB10 NDRG1 EIF4EBP1 HMOX1 FKBP5 DDIT4 GLRX XBP1 SGK1 BCL3 CST3 NFKBIA FOSL2 RHOB HSPB1 CTSB ATF3
EIF1 POLR1G FTL F3 MAFF SOCS3 CSRNP1 SPP1 FOS IFITM3 PLK2 CCN2 ANXA5 BCL6 KLF4 LITAF IER5 ETS1 GBP2 JUNB HSP90AB1 C3 BASP1 ERRFI1 JUND
DUSP6 MRPS7 MKNK2 SLC38A2 SH3BGRL3 CD63 SLC2A3 LRIG1 PLAU DDR2 TGIF1 PFKFB3 TUBB6 ZFP36L2 CCL2 NFE2L2 CD55 EGR1 HSPD1 LY6E VIM CXCR4 EGR2 NFKB1 TIMP2
MYC PXDN HES1 IGFBP4 TFRC EMP1 ZFP36 SOD2 H1-2 RUNX1 MAFB CXCL2 SQSTM1 BHLHE40 CHAC1 HSPA1A LGALS1 CCL5 CD44 FTH1 ACTG1 PNRC1 PFN1 SERPINB8 PSMB9
ABCA1 ATF4 IRF7 TSPO NFIL3 NCOA3 MARCKSL1 PLIN2 TRIB1 CEBPA PTGS2 SLC3A2 LMNA LGALS3BP TLR2 CFL1 GADD45B BAG3 CD74 IFRD1 KLF9 SPARC MTHFD2 HSP90B1 SLC7A11
CD14 CTSH CITED2 HERPUD1 TSC22D3 HBEGF VSIG2 ARPC1B ALDOA HSP90AA1 APOE ODC1 MCL1 SLC7A5 STAT1 AHNAK TUBA1B CLU IER3 CSTB CTSC GPNMB IL1B ASS1 S100A4
PKM PIM1 ANXA2 NAMPT ASNS MYH9 EPAS1 SLC16A3 AURKB KLF10 EPRS1 HOOK2 FCER1G BTG2 CYP1B1 CTSS GJA1 NUPR1 SRGN COL4A1 IRF8 MGST1 CXCL8 MAP3K8 ID2
ACTN1 DLC1 DUSP1 INSIG1 HSPH1 SOX4 FOSL1 TINAGL1 NR4A1 DDIT3 BTG1 MRPS12 S100A10 SERPINE2 FOSB JUN ACSL1 CXCL1 TIMP3 GADD45G TNFAIP3 PHLDA1 GSN VEGFA COL1A1
TXNIP TRAF3 PMAIP1 CKB GRN ARHGDIB ACTB ZFP36L1 ITM2C S100A6 ITGB2 IFITM2 ANGPTL4 MT2A TNFRSF1A PSAT1 SMAD7 TYROBP NIBAN1 LAPTM5 KLF2 IFITM1 TNFRSF12A RGS2
